POU2AF1 (POU class 2 homeobox associating factor 1)
Homo sapiens, ChIP-Atlas target genes

Method: ChIP-seq peaks within 5 kb of the transcription start site, averaged over public experiments; at most 1,000 genes are listed

Genes ranked by mean peak score (1000):
MTRNR2L1, PLCD3, ACBD4, E2F3, ZNF428, LMAN2L, PRRC2A, AIF1, SCNM1, LYSMD1, ATF7IP, TMEM256, NLGN2, OPA3, COXFA4L2, FAM117A, SCAF1, RRAS, PLEKHG2, RAPGEF1, TRMT112, PRDX5, SESN3, ILF3, KCNAB2,
TLR9, RAD51AP1, FERRY3, TMEM70, ELOC, LENG9, TRMT1L, SWT1, CDV3, RAB4B, MIA, EGLN2, ATF6, ITSN1, CRYZL1, INTS10, REXO1, MCCC1, ADNP2, RABEP2, IRF3, BCL2L12, GADD45A, ALOX12B, JOSD1,
GTPBP1, POLM, TMEM221, H3C13, H2BC18, SINHCAF, INO80C, H4C15, H4C14, HACL1, BTD, MEF2D, ZFYVE26, RAD51B, SREBF2, E2F1, FRG2C, MTRNR2L8, GBA1, SSBP3, SPIB, PARP15, LAMTOR1, SCAMP1, PSD4,
WDR74, LZTS1, UBE2S, ZNF784, CBFA2T3, LRCH4, FBXO24, PTPN6, H3C3, H2BC3, ZNF564, MTRNR2L2, MSH3, DHFR, DLGAP5, UBE2B, CDKL3, SETD1A, ARL5A, PIP4P1, TIMM22, SRF, WDR5B, TPP1, SCGB1C2,
XPO7, DOK2, USHBP1, BABAM1, H2BC11, H2AC11, SEMA4A, MXD3, BRPF1, TIPIN, TSHR, HS3ST3B1, SYVN1, CYP2W1, COX19, H4C3, H1-6, CPLX3, AKT2, SIRT4, BNIP1, H2BC4, H2AC6, CD79B, TRAPPC6A,
BLOC1S3, TSN, HMCES, SCGB1C1, TRMO, MAP4K1, EIF3K, SNIP1, DNALI1, KMT2A, EEIG1, BPNT1, ARID1A, TCF4, WASHC2A, DUX4, CARM1, KCNJ11, IARS2, ANXA4, AAK1, TOP1, UNK, H3-3B, LOC283710,
MEF2B, SNRPA, ACTMAP, POU2F1, CHD9, FMO1, SMAD1, MS4A1, FNDC3A, ABRACL, CRYBB1, FCHO1, UBALD1, CD22, H2BC21, H2AC21, H2AC20, WASHC2C, CPEB3, RUBCN, PPP6R1, EIF4ENIF1, OAZ3, MRPL9, ADA,
RASGRF1, CAPN10, PMVK, SPATA25, NUF2, NEURL2, CTSA, KAT5, SMARCE1, BEND3, CCDC146, CAMK2D, WBP2, RNF186, CORO2B, RPL38, TSC1, GFI1B, AGRN, SCAMP3, CD27, TRAF5, MIGA2, INTS4, CD28,
AFF3, H3C2, CLN3, APOBR, MVD, CXXC5, NDUFAF5, ESF1, NDUFA9, AKAP3, SAP30BP, RECQL5, ZNF516, CYBC1, HARBI1, ATG13, OCEL1, WDR12, RPL23, CARF, SERF2, GPR137, H3C8, H2BC10, UVRAG,
CACTIN, ZBTB7B, FKBP5, ESCO2, MLKL, GET4, RUVBL2, GYS1, VAV1, MMD, H2BC26, H2AC25, RBM19, ALOX5, TNRC6B, CSK, KCNN3, TTC39C, PKIG, SMARCD2, RAP2A, GNB3, TMEM107, H4C12, FANCA,
GIPR, PHF23, H4C4, CCNT1, UQCC2, ZNF595, VTA1, NMBR, SYNGAP1, CUTA, RBM47, DNMBP, CCR6, SFSWAP, ADORA2A, ZNF430, FKBPL, ATF6B, CHD6, RGPD2, RGPD1, SH2D3A, ATP2A3, PEX14, DFFA,
TTI2, PDE12, GABARAP, RPL27, NUCKS1, SLC35B1, ZHX2, H2BC6, SPATC1L, H2BC8, H2AC8, SNX10, CD69, H3C15, H3C14, H2AC19, H2AC18, RAC2, RNF114, INHBE, GLI1, CCDC69, TLN1, CREB3, SLC25A51,
ELF1, PIM2, NINJ1, H2BC12, H2AC12, FDXR, MYCBP2, FSTL3, TCF3, CKAP4, LTA4H, MDM4, STX12, IFRD1, PPP1R37, FBXO10, PLD4, DUSP7, TMEM205, CCDC159, PNOC, RBM17, H4C8, CLPTM1, C12orf57,
SSBP1, CDK12, CD46, RPL22, TTBK1, COA6, STRIP1, SIPA1, BTRC, UTS2R, SLC7A11, MAPK1, NAA35, BIRC3, MRPL44, POLD4, DPYSL2, STAU1, DDX27, ATP13A1, REEP6, PCSK4, H4C2, TAPBPL, DOK3,
TSFM, PRAME, PAXBP1, TNFSF9, FRG1, VGLL4, CHMP6, TMEM39B, SPNS1, SUPV3L1, GARS1, CD37, TACC1, ZNF101, KDM6B, NOL6, RAP2B, HEXIM1, XAB2, PCP2, TMEM102, FGF11, MAG, KANSL3, FER1L5,
DAPP1, ARMC1, LCK, ABTB2, TRRAP, IRF9, RNF187, CABP4, PARP2, ORC4, MBD5, SMAD2, TESK2, IKBIP, APAF1, HAX1, TRMT1, NACC1, ESPNL, FBRS, TRIM8, ZNF263, IL21R, COMMD7, LYN,
USP15, ZC3H12A, CLPB, CNEP1R1, CDC25B, GABARAPL2, RDH5, ITGA7, BLOC1S1, HLA-DRA, ZNF524, TNPO2, FIZ1, ERGIC2, CENPS-CORT, CENPS, MTA2, ZNF687, PTEN, KLLN, POLDIP3, NFIA, FRG2, GRWD1, PDIA3,
SERHL2, SPAG4, NT5C3A, TRAF3IP2, NOL8, CENPP, RC3H2, TM9SF4, CCDC116, PSAT1, RBM8A, H3C10, CCDC200, ACSF3, XPC, LSM3, RNF213, SYK, RAPGEF6, GTF2B, SMG5, YJU2, GNGT2, ABI3, NAP1L4,
KANSL1L, ENTPD4, POLR2J3, EGR3, RPS24, POLR3A, ERCC5, PFKFB4, GNB2, XKR6, ZNF215, SRFBP1, H2BC5, H1-4, TMED1, KAT7, MGST3, MLEC, DDX18, LIMD1, TIPARP, C20orf203, MTMR12, PPOX, RIMS3,
PVRIG, AFF1, SPEGNB, GMPPA, NFATC4, HNRNPLL, BAHCC1, ARL4C, RB1, ATR, MAP1LC3B2, ZNF575, TMEM79, CEP135, OPA1, LOC102723996, ICOSLG, DHX8, SNRPE, USP37, CNOT9, WDR77, ATP5PB, TMEM18, H2BC14,
H2AC14, ZNF732, PUM3, PEX11B, HPS5, GTF2H1, PSMC3, NEDD9, DERL1, BUB1, SLC2A5, H1-2, CLPP, LIN52, H4C11, ALDH6A1, CEP162, SLC39A8, DHX16, ZBTB38, KLHL12, FCMR, SETDB1, TOM1L2, SELPLG,
DRC3, ZNF335, H4C1, PTPN7, LIX1L, NPPB, FOXP1, ELL, PIK3R2, MAPKAPK5, ZNF106, RNF224, RNF208, RGS3, CYSRT1, TPGS1, PEX19, HEPACAM2, APC2, ING4, CHMP7, ZBTB4, SLC35G6, POLR2A, HDAC9,
MDM2, DBF4B, NAT10, TIPE1, EML2, TMEM131L, WDR7, MFF, RNF215, LDB3, ZNF70, VPREB3, VPS50, POLR3F, DZANK1, EGR2, VOPP1, GLS, ARSG, RBBP5, GPATCH3, PPCDC, TRPM2, BLK, NRBF2,
MED25, LAPTM5, IPO5, CCM2, SLC25A11, RNF167, RNASEK, BACC1, RNF43, PPP2R1A, LOC645177, LINC02909, DNAJC16, CASP9, SNX15, DCTD, TMED2, CFLAR, AP2M1, RAB43, TMED10, DYNC2I2, IFNLR1, STK11IP, ARHGAP45,
H3C4, H2BC7, H2AC7, H2AC4, CADM1, PAK1IP1, CCL25, C6orf52, CFAP58, GOLGB1, H2AC16, H1-5, ADNP, TTC1, SSR3, DDT, ENTPD1, TMCO1, DNM2, SLC35A5, ATG3, IGLL5, NUP42, TOGARAM1, KLHL28,
UROD, HECTD3, CD19, PDE4DIP, MAPKAPK2, PPP1R2, CCDC174, PNO1, FAM167B, DHPS, IL10RB, MPEG1, SLC16A6, MARK2, AP3D1, CAPNS1, NRDC, DYNLL1, RHEX, FBXO46, U2SURP, ETV5, CCNE1, SKIC3, ARSK,
STK17B, A4GALT, EPN1, E2F5, EVI5L, FOXO3, TOMM40, MICU1, RAB5B, MEIOSIN, UBE2Q1, UCP2, UBE2J1, TSEN34, MBOAT7, SHOC2, BBIP1, TAF15, RPL3, NEMP1, LINS1, ASB7, GTSF1L, TATDN3, NSL1,
CD1D, ZNF408, TTC21A, MED16, GORASP1, ARL1, ARHGAP1, SLC39A13, GGTA1, ZNF724, CFAP36, SYT7, PGAP6, RNF14, USP8, RMND1, DCPH1, VIRMA, PHF19, TELO2, PTX4, LYSMD2, SLC49A4, MYLK, HSPBAP1,
EFNA4, MRPL34, DDA1, INPP5D, EIF3F, VPS33A, CYFIP2, CTNNBIP1, CTDSP1, UPF2, SMG6, SYCP3, NHLRC2, DCLRE1A, ADGRL1, RPS12, MITD1, GALK2, COPS2, RCAN1, FBXO8, CEP44, MACC1, TTF2, PNPT1,
MAML3, HPD, PPM1A, TTC7A, MCFD2, GORASP2, KHSRP, CIAO3, TPCN2, RABGAP1L, LUC7L2, CHCHD3, ZNF791, ZNF490, DPP9, GPN3, FAM216A, WDR97, PSMD8, MAF1, CRB1, MRPS18C, HELQ, HEXA, CCDC107,
BTN3A2, RPL26, REL, MTRNR2L9, MARCHF9, CDK4, MLX, COASY, SELENOT, DGKA, DGCR2, PYM1, HIP1, ATP6V1E1, MTA3, CLTC, MYH11, PHF5A, ACO2, CD79A, KNTC1, TCERG1, ID2, PAFAH2, HDAC11,
TMEM116, MUL1, ERP29, COX5A, LNPEP, ELOF1, SMIM24, RUVBL1, TMEM208, SAE1, FBXL9P, SLX4IP, MKKS, ZNF609, MTG1, RASSF2, QTMAN, ARHGEF2, MARS1, ARHGAP9, CAMP, PANK1, SNX17, EIF2B4, TMEM88,
SECISBP2L, NAA38, CYB5D1, CCAR1, CUEDC2, FLAD1, FAM111B, KCNC3, COQ10B, CHMP5, BAG1, ZBTB37, FMO4, ARHGAP19, ATP5MC1, DDTL, ERCC6L2, TMBIM1, RBM25, LY9, PRDM10, DHX58, SPC24, PSMB6, KBTBD6,
ST6GAL1, BTG1, HRH3, ATN1, DNAJB4, VPS29, RAD9B, NUDCD1, TBC1D22A, COPS4, NCLN, DARS2, CENPL, CDHR2, SRP68, GALR2, SLCO3A1, NIBAN3, XRRA1, SPCS2, TCF7, TP53INP2, HKDC1, HSPBP1, KCNJ1,
PYGB, MED23, DBNDD1, NDUFS7, FMC1-LUC7L2, FMC1, SLMAP, U2AF2, THAP1, HSP90AB1, RXFP4, TRIM38, ATAD5, ARFGAP2, MRPL2, KLC4, INKA2, DDX20, CCDC59, C1orf54, APH1A, MCUR1, ADK, CASP8, SPRY1,
KLF13, DBNL, SLC44A2, FASTKD2, MAP3K7, MRPS16, SF3A3, EIF2D, SLX1B, SLX1A, BOLA2B, BOLA2, SASS6, RASGEF1B, PNISR, ABHD3, PLTP, ARHGEF7, ZBTB10, RERE, NDE1, MARF1, UPK3A, KANSL1, TYW3,
CRYZ, RIMOC1, DPH1, RBM6, INSR, SLC26A8, MAPK14, SLC25A46, NECAP1, THG1L, ZNF207, SATB1, BCAS3, DDX42, CCDC47, TMEM259, CRADD, DRC9, LCP1, RNF44, CEP63, ANAPC13, SELENOI, RPS6, ADGRF3,
SLC25A44, CDC73, HEXIM2, SLC33A1, MRPL4, EXOC1, RPTOR, USP7, RALGPS1, SLC2A8, LRIG1, NUP160, RNASET2, NT5C2, ALG10B, ZZZ3, PPP4R3B, C6orf89, COPS7A, XPNPEP3, ST13, PRKCSH, ODAD3, HAGH, FAHD1,
ZBTB6, TRIOBP, OSGEP, APEX1, MAPKAPK3, ZNF541, POLE3, C9orf43, MEMO1, C16orf46, NME1-NME2, NME1, H4C16, H2AJ, CISH, RPL35A, IKZF5, ACADSB, CNTRL, CLCN3, TPR, ODR4, SEC22B, ATF2, LPXN,
MATCAP1, BORCS5, RIC1, RFXANK, PANK4, HES5, BORCS8, CD2BP2, MED1, C5, ZFP91, TBC1D17, GATB, AKT1S1, CXCR5, EMILIN1, NFYC, TERT, SPPL2B, LSM7, CLN6, TRIP4, ABCA1, ACADM, CMSS1
